Compound: MK-571
Species: Homo sapiens
Database: DGIdb

Targets (5):
- ABCC1 (ATP binding cassette subfamily C member 1 (ABCC1 blood group)): DTC
- ABCC2 (ATP binding cassette subfamily C member 2): DTC
- CYSLTR1 (cysteinyl leukotriene receptor 1): inhibitor; GuideToPharmacology
- USP1 (ubiquitin specific peptidase 1): DTC
- VDR (vitamin D receptor): DTC
